PSMD8
Homo sapiens, miEAA, miRTarBase mature

microRNAs (7):
hsa-miR-149-5p, hsa-miR-484, hsa-miR-425-5p, hsa-miR-615-3p, hsa-miR-186-5p, hsa-miR-196a-5p, hsa-miR-423-3p
